TG(20:1(11Z)/18:1(9Z)/20:4(8Z,11Z,14Z,17Z))
Homo sapiens, Harmonizome dataset HMDB Metabolites of Enzymes

Link: http://www.hmdb.ca/metabolites/HMDB50504
Set type: metabolite
Association: protein-metabolite associations by manual literature curation
Measurement: association by literature curation

Genes (34):
- PNLIPRP2 (pancreatic lipase related protein 2 (gene/pseudogene))
- APOB (apolipoprotein B)
- MOGAT2 (monoacylglycerol O-acyltransferase 2)
- CPT2 (carnitine palmitoyltransferase 2)
- CEL (carboxyl ester lipase)
- P4HB (prolyl 4-hydroxylase subunit beta)
- APOE (apolipoprotein E)
- LIPF (lipase F, gastric type)
- MOGAT1 (monoacylglycerol O-acyltransferase 1)
- PNPLA3 (patatin like domain 3, 1-acylglycerol-3-phosphate O-acyltransferase)
- LPL (lipoprotein lipase)
- CETP (cholesteryl ester transfer protein)
- LIPG (lipase G, endothelial type)
- APOA5 (apolipoprotein A5)
- LIPC (lipase C, hepatic type)
- PLB1 (phospholipase B1)
- APOC3 (apolipoprotein C3)
- CPT1B (carnitine palmitoyltransferase 1B)
- MOGAT3 (monoacylglycerol O-acyltransferase 3)
- SLC27A1 (solute carrier family 27 member 1)
- APOA1 (apolipoprotein A1)
- LIPA (lipase A, lysosomal acid type)
- CPT1A (carnitine palmitoyltransferase 1A)
- MGLL (monoglyceride lipase)
- PNLIP (pancreatic lipase)
- APOA4 (apolipoprotein A4)
- CES1 (carboxylesterase 1)
- CD36 (CD36 molecule (CD36 blood group))
- DGAT2 (diacylglycerol O-acyltransferase 2)
- MTTP (microsomal triglyceride transfer protein)
- LIPE (lipase E, hormone sensitive type)
- PNLIPRP1 (pancreatic lipase related protein 1)
- PNPLA4 (patatin like domain 4, phospholipase and triacylglycerol lipase)
- DGAT1 (diacylglycerol O-acyltransferase 1)
